Gene set: vps-51
Organism: Caenorhabditis elegans
Source: WormEnrichr library PPI Hubs BioGRID 2018
Set type: interaction partners of the named gene

Genes (13):
memb-1, vps-54, klp-4, syx-16, nhr-60, gei-4, vps-53, memb-2, vti-1, syx-5, vps-51, vps-52, rtel-1
